Disease: reading disorder
Species: Danio rerio
Database: Alliance of Genome Resources disease annotations
Description: A learning disability involing difficulty reading resulting primarily from neurological factors which affect any part of the reading process.
Identifier: DOID:13365
Synonyms: reading disorders
Parent terms: is a learning disability
Child terms with annotated genes: dyslexia (12)
Evidence codes: IEA electronic annotation

Associated genes (2):
- cntnap2b (contactin associated protein 2b): implicated via orthology, IEA based on CNTNAP2 (Hsa)
- cntnap2a (contactin associated protein 2a): implicated via orthology, IEA based on CNTNAP2 (Hsa)

Further genes annotated to more specific terms (12):
dcdc2b, dclk1a, dclk2a, dnaaf4, drd4-rs, drd4a, drd4b, foxp2, orai1a, orai1b, stim1a, stim1b
